Organism: Homo sapiens
Source: ChEA3 tissue library, brain
Content: genes co-expressed with the factor in samples of this tissue

Co-expressed genes (300):
RP1-153P14.3 PTGER4P3 SDHDP1 CKAP2P1 ZNF625-ZNF20 PRELID1P4 RP11-114H7.2 NPEPPS RP4-655L22.4 SLC2A3P2 AC007790.4 RP11-492C2.1 SLC28A2 C6orf62 RNASEL SNRPGP10 ERCC8 HAMP PAICS PRPS1L1 CAPZA3 LAMTOR3 SRFBP1 NPC1L1 SLC22A16
ING3 LDHAP4 OR7E1P PTEN RP11-51C14.1 MARCKS PNLIPP1 ZNF252P SLC35F1 PSMA2P1 TASOR HIGD1AP18 ASF1A RPS3AP24 MTND4P30 PLSCR2 RP4-635A23.4 WDR82P1 PPP1CB TGIF1 INO80D UBE2W SKINT1L NRBF2P5 IDH1
ZNF197 ABCA1 CENPL ZNF292 CH507-152C13.4 GALP OR13Z3P HDAC2 ASNSP6 SPTY2D1 C17orf75 CBX3P3 RP11-259G18.1 CTC-412M14.6 RAC1P3 TRPM8 SLIRP-OT1 GNAI3 C1DP1 AEBP2 TUBA1A ZNF677 RAB11A ZNF260 CRB1
ZNF451 RPS4XP15 SRSF6 DAAM1 SALL3 ZFAND6 SMC3 SMARCE1P2 ZNF813 LCLAT1 RAB18 ELMOD2 STMN1 PSPHP1 ZNF684 SFTA3 MRPL42 FNBP1L GLYAT TTK MAP3K1 NMD3P1 FAM76A SIGLEC14 EEF1GP3
THUMPD1 SENP1 ZNF620 CLDN18 ZEB1 THOC2 RFX3 SARNP KLHL28 EPCIP ZNF224 SAXO2 MEP1A SDCBP APOOP5 LAMTOR3P1 HMGB1P24 RIBC2 REDIC1 RP5-916O11.3 SOX9 WEE1 SLC37A3 NPM1P10 XKR9
TCF12 C3orf70 HMGB1 RP11-16F15.2 BTNL10P MTPAP TMTC3 CDKN1C ZFX TOB1 GCNT7 DCUN1D1 BHLHA9 RP11-927P21.5 ARL6IP1 IKZF5 TFAP2A LYRM2 SYNE2 MAGEB3 TRAPPC2 ZNF662 SNCAIP FABP5P15 SPATA6
SYT14 OR52B5P NOL8 DCX ADGRF3 NUSAP1 CCDC167 SRP9 ALG8 CLEC4C PRPF40A PSMA4 CYP4F32P FAM171B RIMKLB AK6 ELOVL2 SGCE MISFA GLCCI1 UBR2 SEMA6D C1GALT1 LMAN2L ZNF569
CDK1 CSNK1A1 BNIP3L ANGPTL1 CXXC4 SCGN SUPT20H HSPA8P6 ITGAE MORF4L1 ZNF845 PROX1 RP11-550I24.3 MRPL47 AC004824.1 AC004824.2 BNIP1 CROCCP4 HDAC1P1 TRMT10C NAB1 POC1B RHOH ZKSCAN7P1 RFTN2
PSPH MIR1915HG HNRNPA1P38 NAP1L1 PSMA2 PTPRZ1 NBPF10 EIF2A EIF1B ZRANB3 RP11-5N11.1 CEP70 KRT6B RARS2 RGS13 MAGEB2 FRG1DP H3-3B ZNF480 RP11-269M20.1 RP4-635E18.9 MORF4 ADCY7 CTD-2126E3.5 BCL11B
NAA15 ZNF770 PTTG1 COP1P1 AC008565.1 PDIK1L AC099799.1 GPBP1 CA12 SERPINB10 CHD7 CPNE3 RP11-250H24.2 SUMO2P1 ZNF93 KDM5B B3GALT1 PRPF39 MRPL13 NDUFAF6 SLC23A1 CDCA7 RAB2B VPS35 RO60
EPPIN ZNF235 MCPH1 KRT16P4 SRSF3 MTFR2 AC243756.1 KYAT3 ITGB8 RSPRY1 DELEC1 GNA13 RP11-611O2.3 PWP1 DUSP6 PAFAH1B2 NFIA EYS AL592183.1 ETFRF1 CHMP5 ANKRD45 CEP15 MORF4L2 SOX4
TRMT61B ORC4 WTAP YBX3P1 SOAT1 ETV4 NREP COQ5 JAKMIP2 CNOT8 ZSCAN2 BROX ERICH2 NUP43 POGLUT1 ETNK1 AC008072.1 ARRDC3 ZNF649 ZNF286A ZNF146 ZNF253 YWHAQP5 RBP1 REST

Transcription factor: THAP2 (THAP domain containing 2)
